# TSPEAR-AS2

Organism: Homo sapiens
Source: Enrichr library lncHUB lncRNA Co-Expression
Set type: genes whose expression correlates most with the named gene across public RNA-seq samples
Resource: https://amp.pharm.mssm.edu/lnchub/

Genes (100):
VWCE RBM42 AAAS TEDC2 PCYT2 HMGA2 LRRC3 MALSU1 ADPRHL1 LRFN1 NYNRIN ESPL1 ZNF579 GRTP1 MFAP2 TTC31 YIF1B ADRM1 ALKBH6 SARS2 TIMCC CSAG3 ZFP64 MAGEA9 KMT5C
ALG3 LBX2 CNOT3 FZD2 ISYNA1 MEN1 MSI1 AURKA GTF2H4 SPINDOC CSNK2B MRGBP CBX2 CHERP FBRSL1 IGF2BP2 RNF26 CSAG1 CDC25C PRR3 MAGEA11 PRAMEF1 FBL GREP1 UCKL1
CTAG1B TPX2 CARM1 HAUS5 CABLES2 RAE1 PRAMEF13 BCL2L12 TSPEAR SETD1A HROB XXYLT1 DCAF15 MAGEA9B UBE2C DCUN1D2 KIF18B TGIF2 NPB TONSL ENTREP3 GTPBP3 CHTF18 ZNF556 CCDC144NL
CAD SKP2 RRP1B MEX3A BAG6 TICRR TROAP TRAIP DNMT3A PRAMEF12 ASXL1 TIMM8A SOX12 RFNG CSAG2 ZCCHC3 BRD4 DHX34 MAGEA12 ZNF423 FAAP24 TMCO6 TMEM177 IGF2BP3 TCF15
